Organism: Danio rerio
Source: Gene Ontology annotations
Aspect: biological process
Evidence codes: IBA biological aspect of ancestor; IEA electronic annotation; ISS sequence or structural similarity

Genes annotated directly (4):
- dyrk1ab (dual-specificity tyrosine-(Y)-phosphorylation regulated kinase 1A, b): involved in, IBA
- ern2 (endoplasmic reticulum to nucleus signaling 2): involved in, IEA
- rbm22 (RNA binding motif protein 22): involved in, ISS
- zgc:103482 (zgc:103482): involved in, IBA

Further genes annotated to more specific terms (5):
celf3a, celf4, dazap1, dhx37, rbmx

GO term: positive regulation of RNA splicing
Any process that activates or increases the frequency, rate or extent of RNA splicing.
Identifier: GO:0033120
Parent terms: is a positive regulation of gene expression; is a regulation of RNA splicing
Regulates: positively regulates RNA splicing
Child terms with annotated genes: positive regulation of mRNA splicing, via spliceosome (5)
